Organism: Homo sapiens
Source: ChEA3 tissue library, skin
Content: genes co-expressed with the factor in samples of this tissue

Co-expressed genes (300):
UTY, RP11-697H9.5, RP11-428G5.1, DDX3Y, PRELID3BP1, RPSAP38, EIF1AY, EIF4A1P11, CTD-2224J9.4, DYNLL1P7, SEC31A, RP11-479O9.3, TATDN1, AC007237.2, VSX1, MYL12A, COL6A4P1, RP11-1110J8.1, USP9Y, MT1L, ATP11C, RP11-277I20.2, MTCO1P14, RPS4Y1, EPOR,
AC006335.11, TXLNGY, RP11-176H8.1, DTD2, RP11-263C16.2, MTCO1P3, RP11-666A8.11, SEPTIN2P1, RPL37P4, RPS16P5, H3P36, PCDH8P1, HIPK4, FAM221B, OSER1, MT1B, ZNF337, RP11-368J21.3, COPB2, EEF1A1P20, RHOQP2, ID2, SLFN12, MTCYBP16, RP11-193E15.4,
RPL5P11, RPL7AP8, RHOQP3, RP5-1189B24.1, RPS26P43, TCEAL3, RP11-809N8.5, VPS29, NGF, RPL35AP35, RPL7P48, AC019109.1, RP11-490D19.8, PSMC1P5, EYA3, ANKRD40, NUB1, ZNF518B, CDK8, TMF1, RP11-336N8.2, COPB1, SUGT1, GOLGA6L1, KDM5D,
OTUD4P1, GATA2, ITGAE, CTC-487M23.8, RPL32P31, PIN4, RPL29P7, RP9, SOCS5, C1DP1, RPL7P1, PDCD6, NYAP2, TNFRSF11B, MTCO2P2, SLC12A3, SEMA5A, SLC22A11, RP11-4M23.4, CAMK2D, RP11-459A10.1, RPL12P17, PRKD1, SEC22B, CNEP1R1,
CHP1, MIER1, ATP5MGL, RP11-120J4.1, ARID5B, RPL7P23, MAGOH3P, ZNF816, RPL10P5, MTND2P24, MYLK, RP4-633I8.3, NAPG, RP11-218F4.2, PRXL2C, CTD-2501B8.1, RP11-476B13.2, RPL7P38, MICB, NUCB2, SLAMF6, MTCYBP7, LEAP2, RP4-778K6.1, HS3ST3B1,
RP11-113D6.10, SPATA31A7, RP5-1042K10.12, RP11-444J21.2, RP11-169K16.8, COA8, MTCO1P53, RPS18P13, RP11-260N14.1, NDN, DNAJC3, EEF1GP5, DERL2, ANXA5, SGCB, TMIGD2, FTL, PDILT, RP11-497K15.1, RSPH10B2, BMS1P12, TBX5, RP4-796I17.5, SHCBP1L, RPL7P10,
SNRPCP20, TWSG1, CTC-498M16.3, DKK1, EIF5A2, DDAH1, FAM171B, TAPBP, HMGB1P41, YIPF5, RAB3B, RP3-406A7.3, HMGB1P27, GDF5-AS1, IGHVII-23-1, DDX3P3, CEACAMP3, BAG4, STMND1, MT1P3, TRIM5, RPS27L, SLIT2, FLT3LG, TMTC1,
FRMPD1, ZZZ3, ELL2, MOB1A, GAPDHP72, CTTN, RP11-453E17.4, CAP2, RPL18AP15, MYL12B, CALU, CDH15, MINAR2, AC005086.1, ALDOAP2, WSB2, TCEAL9, SEPTIN11, RP11-220H4.6, LRRC36, MINDY2, RP11-158L12.2, PSMC1P2, HMGB1P11, BICC1,
FOXF1, CDH11, POLRMTP1, MARCKSL1P2, RP11-702C7.2, AC005336.5, SLC30A10, RP11-231P20.6, PLA2G15, MTND4P30, VSIG1, NDUFB4P11, ZNF225, GAPDHP28, WNT5A, RPL7P41, ABC7-42404400C24.1, RP11-190C22.1, TRAPPC13, AC016142.1, AC104981.1, AL133335.1, CUTA, FIZ1, OXTR,
SRPX2, EEF1A1P14, ANKRD36BP1, TSPAN5, ATXN1, RPL34P6, SAMD8, ARL1, NEXN, MRPS36P5, SLC30A4, ACOX2, TMEM266, RP5-1132H15.3, SNX6, RP11-65E22.2, FOXC2, AAK1, RP11-267J23.4, AL365202.1, MGST1, ISLR2, RP13-279N23.2, RPL5P15, RBMS3,
TMEM263, USP47, VDAC3P1, CAV1, OTOA, CTSLP8, RPL23P11, TM4SF20, FGF7, RBM22P3, GPR22, MISFA, DAND5, FPR2, PABPC1P11, CTB-88F18.3, PTMAP1, LSM12, PRPF18, MISO1, OPN1SW, RP11-718B12.5, CDC42EP3, ADAMTS1, PGM3,
MT1A, RP11-420A21.1, C1orf198, LGALS1, SEC14L4, NAT1, RP11-690D19.1, DNAJB4, RP13-254B10.1, STARD3NL, RP3-454G6.2, RP5-1099C19.2, RP11-665C16.9, MDS2, OSTCP4, ARHGAP42P5, PTMAP8, KRT18P7, KNG1, FKBP14, MTCO1P18, RP11-49K24.6, PGA3, PTEN, RP11-269G24.8

Transcription factor: ZFY (zinc finger protein Y-linked)
